Organism: Mus musculus
Source: MSigDB 2026.2.Mm, GO biological process

Members (56):
- Grik1 (glutamate receptor, ionotropic, kainate 1)
- Avpr1a (arginine vasopressin receptor 1A)
- Gabbr1 (gamma-aminobutyric acid type B receptor subunit 1)
- Oprk1 (opioid receptor, kappa 1)
- Chrnb2 (cholinergic receptor nicotinic beta 2 subunit)
- Stxbp1 (syntaxin binding protein 1)
- Arhgef11 (Rho guanine nucleotide exchange factor 11)
- Cartpt (CART prepropeptide)
- Agt (angiotensinogen)
- Adora2a (adenosine A2a receptor)
- Pcp4 (Purkinje cell protein 4)
- Slc17a8 (solute carrier family 17 (sodium-dependent inorganic phosphate cotransporter), member 8)
- Rab3gap1 (RAB3 GTPase activating protein subunit 1)
- Trh (thyrotropin releasing hormone)
- Slc18a1 (solute carrier family 18 (vesicular monoamine), member 1)
- Cxcl12 (C-X-C motif chemokine ligand 12)
- Cltrn (collectrin, amino acid transport regulator)
- Ptgs2 (prostaglandin-endoperoxide synthase 2)
- Slc38a3 (solute carrier family 38, member 3)
- Slc7a5 (solute carrier family 7 (cationic amino acid transporter, y+ system), member 5)
- Ace2 (angiotensin converting enzyme 2)
- Slc36a2 (solute carrier family 36 (proton/amino acid symporter), member 2)
- Pink1 (PTEN induced putative kinase 1)
- Slc12a2 (solute carrier family 12, member 2)
- Dtnbp1 (dystrobrevin binding protein 1)
- Cck (cholecystokinin)
- Oxt (oxytocin)
- Tacr2 (tachykinin receptor 2)
- Snap25 (synaptosomal-associated protein 25)
- Abat (4-aminobutyrate aminotransferase)
- Ptger2 (prostaglandin E receptor 2 (subtype EP2))
- Grin2b (glutamate receptor, ionotropic, NMDA2B (epsilon 2))
- Grk2 (G protein-coupled receptor kinase 2)
- Rtn4 (reticulon 4)
- Ntsr1 (neurotensin receptor 1)
- Kcnb1 (potassium voltage gated channel, Shab-related subfamily, member 1)
- Avpr1b (arginine vasopressin receptor 1B)
- Adora2b (adenosine A2b receptor)
- Htr6 (5-hydroxytryptamine (serotonin) receptor 6)
- Arl6ip1 (ADP-ribosylation factor-like 6 interacting protein 1)
- Grm5 (glutamate receptor, metabotropic 5)
- Syt4 (synaptotagmin IV)
- P2rx7 (purinergic receptor P2X, ligand-gated ion channel, 7)
- Psen1 (presenilin 1)
- Kmo (kynurenine 3-monooxygenase)
- Oxtr (oxytocin receptor)
- Nr3c1 (nuclear receptor subfamily 3, group C, member 1)
- Syt1 (synaptotagmin I)
- Stx1a (syntaxin 1A (brain))
- Avp (arginine vasopressin)
- Plcd1 (phospholipase C, delta 1)
- Slc18a3 (solute carrier family 18 (vesicular monoamine), member 3)
- Dpysl2 (dihydropyrimidinase-like 2)
- Htr2c (5-hydroxytryptamine (serotonin) receptor 2C)
- Slc6a1 (solute carrier family 6 (neurotransmitter transporter, GABA), member 1)
- Itgb1 (integrin beta 1 (fibronectin receptor beta))

Gene set: GOBP_POSITIVE_REGULATION_OF_AMINE_TRANSPORT
positive regulation of amine transport
Exact source: GO:0051954
